# tubular endosome

Organism: Gallus gallus
Source: Gene Ontology annotations
Aspect: cellular component
Evidence codes: IBA biological aspect of ancestor; IEA electronic annotation

A network of fine tubules in the vicinity of the Golgi complex and around the centriole.

Genes annotated directly (4):
- ANKRD27 (ankyrin repeat domain 27): is active in, IBA | located in, IEA
- SNX5 (sorting nexin 5): located in, IEA
- VPS26A (VPS26, retromer complex component A): located in, IEA
- VPS35 (VPS35 retromer complex component): located in, IEA

Identifier: GO:0097422
Parent terms: is a cellular anatomical structure; part of endosome
